# Central Nervous System Neoplasms

Organism: Homo sapiens
Source: Harmonizome dataset HuGE Navigator Gene-Phenotype Associations
Set type: phenotype
Association: gene-phenotype associations by automated GWAS curation
Measurement: genetic association by text-mining

Genes (42):
- ABCB1 (ATP binding cassette subfamily B member 1)
- BCL6 (BCL6 transcription repressor)
- BRAF (B-Raf proto-oncogene, serine/threonine kinase)
- CBS (cystathionine beta-synthase)
- CCDC26 (CCDC26 long non-coding RNA)
- CCL5 (C-C motif chemokine ligand 5)
- CDKN2A (cyclin dependent kinase inhibitor 2A)
- CNR1 (cannabinoid receptor 1)
- CTLA4 (cytotoxic T-lymphocyte associated protein 4)
- CXCL12 (C-X-C motif chemokine ligand 12)
- DHFR (dihydrofolate reductase)
- EGFR (epidermal growth factor receptor)
- ERCC4 (ERCC excision repair 4, endonuclease catalytic subunit)
- GSTP1 (glutathione S-transferase pi 1)
- H3-3A (H3.3 histone A)
- IDH1 (isocitrate dehydrogenase (NADP(+)) 1)
- IL10 (interleukin 10)
- IL10RA (interleukin 10 receptor subunit alpha)
- IL13 (interleukin 13)
- IL4 (interleukin 4)
- IL4R (interleukin 4 receptor)
- KIT (KIT proto-oncogene, receptor tyrosine kinase)
- MIR196A2 (microRNA 196a-2)
- MMP3 (matrix metallopeptidase 3)
- MTHFR (methylenetetrahydrofolate reductase)
- MTR (5-methyltetrahydrofolate-homocysteine methyltransferase)
- NBN (nibrin)
- NRAS (NRAS proto-oncogene, GTPase)
- PHLDB1 (pleckstrin homology like domain family B member 1)
- PRKDC (protein kinase, DNA-activated, catalytic subunit)
- RET (ret proto-oncogene)
- RFC1 (replication factor C subunit 1)
- RTEL1 (regulator of telomere elongation helicase 1)
- TCN2 (transcobalamin 2)
- TERT (telomerase reverse transcriptase)
- TP53 (tumor protein p53)
- TYMS (thymidylate synthetase)
- VEGFA (vascular endothelial growth factor A)
- VHL (von Hippel-Lindau tumor suppressor)
- XRCC1 (X-ray repair cross complementing 1)
- XRCC5 (X-ray repair cross complementing 5)
- XRCC6 (X-ray repair cross complementing 6)
